GO0042733 embryonic digit morphogenesis
Homo sapiens, miEAA, miRWalk GO mature

microRNAs (76):
hsa-miR-183-5p hsa-miR-29a-3p hsa-miR-148b-3p hsa-miR-192-5p hsa-let-7e-5p hsa-miR-30a-5p hsa-miR-532-3p hsa-miR-21-5p hsa-miR-320b hsa-miR-92a-3p hsa-miR-145-5p hsa-miR-34c-5p hsa-miR-744-5p hsa-miR-34a-5p hsa-miR-23b-3p hsa-miR-628-3p hsa-miR-335-5p hsa-miR-181a-5p hsa-miR-29c-3p hsa-miR-197-3p hsa-let-7b-3p hsa-miR-7-5p hsa-miR-484 hsa-miR-186-5p hsa-miR-26a-5p
hsa-miR-125b-5p hsa-miR-202-3p hsa-miR-671-5p hsa-miR-17-5p hsa-miR-423-3p hsa-miR-10a-5p hsa-miR-19b-3p hsa-miR-455-3p hsa-miR-149-5p hsa-miR-935 hsa-miR-16-5p hsa-miR-30d-5p hsa-let-7b-5p hsa-miR-769-5p hsa-miR-106a-5p hsa-miR-148a-3p hsa-miR-449a hsa-miR-100-5p hsa-miR-93-5p hsa-miR-124-3p hsa-miR-331-3p hsa-miR-324-3p hsa-miR-103a-3p hsa-miR-214-3p hsa-miR-1301-3p
hsa-miR-101-3p hsa-miR-423-5p hsa-miR-19a-3p hsa-miR-142-3p hsa-miR-128-3p hsa-miR-18a-5p hsa-miR-218-5p hsa-miR-26b-5p hsa-miR-940 hsa-miR-34b-3p hsa-miR-130b-3p hsa-miR-1226-3p hsa-miR-1-3p hsa-miR-155-5p hsa-miR-215-5p hsa-miR-1260b hsa-miR-98-5p hsa-miR-200a-3p hsa-miR-769-3p hsa-miR-29b-3p hsa-miR-320a-3p hsa-miR-449b-5p hsa-miR-221-3p hsa-miR-24-3p hsa-miR-615-3p
hsa-miR-22-3p
